vulva(WBbt:0006748)
Caenorhabditis elegans, WormEnrichr library Anatomic Associations WormBase 2018

Set type: genes associated with an anatomical structure

Genes (379):
arf-5, rbc-1, nas-36, fln-2, fkh-9, exoc-7, rab-6.2, nra-4, nlp-15, ace-3, lin-17, sam-10, hex-2, csb-1, sti-1, hen-1, lim-8, lips-7, ZK829.7, sma-9, nhx-8, lnkn-1, egg-6, eel-1, daf-41,
doxa-1, mett-10, syg-1, ins-15, ser-3, sup-21, cyd-1, pkc-3, sup-33, dnj-27, lat-1, lin-54, pink-1, ceh-13, plc-1, nhr-213, spas-1, tat-2, stn-2, vps-32.1, mec-8, sup-7, ifa-1, mboa-7, arf-6,
dve-1, nsf-1, ifb-1, inx-5, snr-5, nhr-58, pas-5, mir-1022, ins-4, K05B2.2, clp-7, zip-4, vang-1, baz-2, tsp-15, cah-2, peb-1, dhs-31, rer-1, hex-5, dsh-1, mtm-9, lin-18, igcm-3, sem-2,
paqr-3, ell-1, rhr-2, unc-73, rnf-121, hsp-43, mig-14, eaf-1, sup-5, clp-1, cdc-42, bed-3, lin-29, gap-2, col-19, hrpc-1, cogc-3, vha-5, ZK632.12, nekl-3, pen-2, adt-2, ant-1.1, hst-3.2, eak-7,
smf-1, kin-10, sqv-1, cah-3, nmy-2, nlp-3, mir-52, apm-1, riok-1, cst-1, unc-62, cah-4, puf-8, F44A2.3, kcc-1, reps-1, ife-2, gly-13, pan-1, unc-87, src-2, vrk-1, srap-1, nhr-57, epi-1,
exc-4, ins-17, inx-9, ptc-3, nog-1, rsbp-1, tsp-21, nhr-40, cwn-1, ztf-6, lis-1, ins-3, cpz-1, nhr-206, acn-1, F55H12.4, flcn-1, mps-1, bus-18, asna-1, mls-1, ins-5, lit-1, adt-1, smf-3,
alg-2, srp-6, sft-4, sqv-5, amx-2, elpc-1, vav-1, let-7, pmpl-1, cpn-3, dmd-6, lgg-2, rga-2, sqv-4, mnm-2, crml-1, tsp-17, vps-52, tmem-184, sup-34, rhy-1, clh-3, set-18, mai-1, rncs-1,
trxr-1, sta-2, nra-2, rbpl-1, ser-5, crp-1, prkl-1, unc-60, hmg-1.1, ceh-20, inx-8, F47B8.8, atf-6, tra-3, nhr-41, pptr-1, nab-1, let-526, cuti-1, ZK795.3, sdn-1, nstp-4, sur-7, rig-4, hut-1,
gly-3, teg-1, sod-3, rpn-10, daf-12, par-1, lin-11, dpy-22, fshr-1, alg-1, adr-1, flh-2, vha-19, nex-1, memo-1, F42A8.1, let-607, pat-2, fahd-1, oma-1, zfp-2, smo-1, wdr-5.1, ceh-48, snap-29,
cah-5, cul-2, ufm-1, ttm-1, aldo-1, egl-18, dpy-31, nas-37, tba-6, daf-16, unc-115, unc-78, nhr-208, snf-12, apa-2, ins-8, nhr-85, rsf-1, syg-2, tag-123, goa-1, ceh-2, ins-1, W09C5.1, mtm-1,
sec-10, drr-2, uev-1, abce-1, hlh-30, did-2, set-1, cox-6C, eat-17, yap-1, nlp-7, egl-47, sup-28, let-4, dnpp-1, lrk-1, lgg-1, hsp-16.2, nhr-132, trxr-2, ins-7, pat-12, gos-28, lin-10, tat-3,
hda-1, C08E3.13, mig-22, acs-3, glb-12, sup-24, dma-1, cacn-1, cwc-15, nas-27, aakg-5, pat-3, ceh-83, ceh-88, col-130, apl-1, unc-64, ins-28, ins-18, mir-84, bli-4, miz-1, aak-2, far-3, R04F11.5,
mir-53, sel-2, inx-12, cgt-2, fkh-7, apx-1, mom-2, R01E6.5, rad-23, dre-1, unc-32, bli-5, unc-23, nas-7, zig-3, wts-1, grl-25, pfn-1, egli-1, elpc-3, chhy-1, rab-6.1, atf-8, nhr-71, hgrs-1,
R07G3.8, dgn-1, pop-1, chup-1, ccdc-55, alx-1, daf-18, ing-3, magi-1, mab-7, toh-1, bar-1, dbd-13, nurf-1, K10C3.4, shn-1, pst-2, ins-10, ari-1.1, epn-1, sup-29, nhr-91, nlp-13, dop-4, elo-6,
ztf-2, txdc-9, apm-3, cdk-4, gst-30, bec-1, kin-19, mir-80, png-1, nck-1, pacs-1, mom-5, lim-9, klf-3, unc-71, blmp-1, tyra-3, cpl-1, sup-17, lir-3, arf-1, trpa-1, che-14, scav-3, ccm-3,
ngat-1, vig-1, gon-14, zipt-7.1
